Organism: Homo sapiens
Source: GenCC gene-disease validity submissions

Genes (1):
- NEK1 (NIMA related kinase 1): strong (autosomal recessive, Labcorp Genetics (formerly Invitae)) PMID:9070925 PMID:21211617; definitive (autosomal recessive, G2P); strong (autosomal recessive, PanelApp Australia) PMID:21211617 PMID:22499340

Disease: short-rib thoracic dysplasia 6 with or without polydactyly
Identifier: MONDO:0009894
